# vacuolar proton-transporting V-type ATPase, V1 domain

Organism: Xenopus tropicalis
Source: Gene Ontology annotations
Aspect: cellular component
Evidence codes: IBA biological aspect of ancestor; IEA electronic annotation

The V1 domain of a proton-transporting V-type ATPase found in the vacuolar membrane.

Genes annotated directly (1):
- atp6v1h (ATPase, H+ transporting, lysosomal 50/57kDa, V1 subunit H): part of, IEA; IBA

Genes annotated directly: part of, IBA (7):
- atp6v1g1 (ATPase, H+ transporting, lysosomal 13kDa, V1 subunit G1)
- atp6v1c2 (ATPase, H+ transporting, lysosomal 42kDa, V1 subunit C2)
- atp6v1b2 (ATPase, H+ transporting, lysosomal 56/58kDa, V1 subunit B2)
- atp6v1g2 (ATPase H+ transporting V1 subunit G2)
- atp6v1g3 (ATPase, H+ transporting, lysosomal 13kDa, V1 subunit G3)
- atp6v1c1 (ATPase, H+ transporting, lysosomal 42kDa, V1 subunit C1)
- atp6v1b1 (ATPase H+ transporting V1 subunit B1)

Identifier: GO:0000221
Synonyms: vacuolar hydrogen ion-transporting ATPase V1 domain
Parent terms: is a proton-transporting V-type ATPase, V1 domain; part of vacuolar proton-transporting V-type ATPase complex
